Disease: Atelosteogenesis Type 1
Species: Homo sapiens
Database: Rat Genome Database disease ontology annotations
Identifier: DOID:9001383
Synonyms: AO1; AOI; atelosteogenesis type I; giant cell chondrodysplasia; spondylohumerofemoral hypoplasia
Parent terms: is a atelosteogenesis
Evidence codes: EXP inferred from experiment; IAGP association of genotype and phenotype

Genes annotated directly (1):
- FLNB (filamin B): EXP from CTD PMID:14991055; IAGP from ClinVar; IAGP from OMIM; 4 more
